Disease: Cataplexy
Species: Homo sapiens
Database: Rat Genome Database disease ontology annotations
Description: A condition characterized by transient weakness or paralysis of somatic musculature triggered by an emotional stimulus or physical exertion. Cataplexy is frequently associated with NARCOLEPSY. During a cataplectic attack, there is a marked reduction in muscle tone similar to the normal physiologic hypotonia that accompanies rapid eye movement sleep (SLEEP, REM). (From Adams et al., Principles of Neurology, 6th ed, p396)
Identifier: DOID:9002695
Synonyms: Cataleptic Attack; Cataleptic Attacks; Henneberg Syndrome; Status Cataplexicus; Tonelessness Syndrome; Tonelessness Syndromes
Parent terms: is a narcolepsy
Child terms with annotated genes: Cataplexy and Narcolepsy (2)
Evidence codes: IAGP association of genotype and phenotype; IMP mutant phenotype

Genes annotated directly (6):
- ATXN3 (ataxin 3): IMP PMID:15128861
- CTSA (cathepsin A): IAGP from ClinVar PMID:25741868
- HLA-DQB1 (major histocompatibility complex, class II, DQ beta 1): IAGP PMID:17297265
- NPC1 (NPC intracellular cholesterol transporter 1): IAGP from ClinVar PMID:10521290; IAGP from ClinVar PMID:12401890
- RPS6KA3 (ribosomal protein S6 kinase A3): IAGP from ClinVar
- SMC1A (structural maintenance of chromosomes 1A): IAGP from ClinVar

Further genes annotated to more specific terms (1):
- HLA-DQA1 (major histocompatibility complex, class II, DQ alpha 1)
